Gene set: palmitoyltransferase activity (GO:0016409)
Species: Saccharomyces cerevisiae
Database: YeastEnrichr library GO Molecular Function 2018
Set type: genes annotated to a Gene Ontology molecular function

Genes (10):
AKR1, AKR2, ERF2, FAS1, PFA3, PFA4, PFA5, SHR5, SWF1, YKT6
